Organism: Homo sapiens
Source: Enrichr library Rummagene signatures
Set type: gene sets mined from supplementary tables of open-access papers
Resource: https://rummagene.com/

Labelled up (38):
- BCL2L1 (BCL2 like 1)
- BMP1 (bone morphogenetic protein 1)
- BMP6 (bone morphogenetic protein 6)
- CDH11 (cadherin 11)
- CDKN1A (cyclin dependent kinase inhibitor 1A)
- CTNND1 (catenin delta 1)
- EP300 (EP300 lysine acetyltransferase)
- ERBB3 (erb-b2 receptor tyrosine kinase 3)
- ESRP2 (epithelial splicing regulatory protein 2)
- FGFR2 (fibroblast growth factor receptor 2)
- FZD7 (frizzled class receptor 7)
- IGF2 (insulin like growth factor 2)
- IL6 (interleukin 6)
- ITGAV (integrin subunit alpha V)
- LAMA3 (laminin subunit alpha 3)
- LAMB3 (laminin subunit beta 3)
- MBNL1 (muscleblind like splicing regulator 1)
- MMP13 (matrix metallopeptidase 13)
- MMP3 (matrix metallopeptidase 3)
- MMP9 (matrix metallopeptidase 9)
- MT1X (metallothionein 1X)
- MT2A (metallothionein 2A)
- NME1 (NME/NM23 nucleoside diphosphate kinase 1)
- OPN1LW (opsin 1, long wave sensitive)
- OPN1MW (opsin 1, medium wave sensitive)
- OPN1MW2 (opsin 1, medium wave sensitive 2)
- OPN1MW3 (opsin 1, medium wave sensitive 3)
- PDGFRB (platelet derived growth factor receptor beta)
- RAC1 (Rac family small GTPase 1)
- SNAI2 (snail family transcriptional repressor 2)
- SRC (SRC proto-oncogene, non-receptor tyrosine kinase)
- TCF3 (transcription factor 3)
- TGFB2 (transforming growth factor beta 2)
- VDR (vitamin D receptor)
- VEGFA (vascular endothelial growth factor A)
- VTN (vitronectin)
- WNT11 (Wnt family member 11)
- WNT7A (Wnt family member 7A)

Set: PMC6859500-mmc3.xls-up 8H Vs 0h-Unnamed 13
Study: PMC6859500
